Organism: Homo sapiens
Source: Enrichr library Rummagene transcription factors
Set type: gene sets mined from supplementary tables of open-access papers
Resource: https://rummagene.com/

Genes (95):
- MCC (MCC regulator of Wnt signaling pathway)
- DYNC2I1 (dynein 2 intermediate chain 1)
- TBCD (tubulin folding cofactor D)
- ADAMTS9 (ADAM metallopeptidase with thrombospondin type 1 motif 9)
- LAMB1 (laminin subunit beta 1)
- PPARG (peroxisome proliferator activated receptor gamma)
- ADGRF5 (adhesion G protein-coupled receptor F5)
- CDH13 (cadherin 13)
- ITGA6 (integrin subunit alpha 6)
- NEDD9 (neural precursor cell expressed, developmentally down-regulated 9)
- CD36 (CD36 molecule (CD36 blood group))
- ITGA1 (integrin subunit alpha 1)
- RASAL2 (RAS protein activator like 2)
- EXT1 (exostosin glycosyltransferase 1)
- PLEKHG1 (pleckstrin homology and RhoGEF domain containing G1)
- CTNNBIP1 (catenin beta interacting protein 1)
- YES1 (YES proto-oncogene 1, Src family tyrosine kinase)
- KIAA1217 (KIAA1217)
- DACH1 (dachshund family transcription factor 1)
- ARHGAP29 (Rho GTPase activating protein 29)
- F8 (coagulation factor VIII)
- FLT1 (fms related receptor tyrosine kinase 1)
- HECW2 (HECT, C2 and WW domain containing E3 ubiquitin protein ligase 2)
- AUTS2 (activator of transcription and developmental regulator AUTS2)
- LPL (lipoprotein lipase)
- SPAAR (small regulatory polypeptide of amino acid response)
- PHACTR2 (phosphatase and actin regulator 2)
- SYN3 (synapsin III)
- CCNY (cyclin Y)
- TNNT3 (troponin T3, fast skeletal type)
- ANKS1A (ankyrin repeat and sterile alpha motif domain containing 1A)
- FABP5 (fatty acid binding protein 5)
- SPARCL1 (SPARC like 1)
- DGKH (diacylglycerol kinase eta)
- RAPGEF5 (Rap guanine nucleotide exchange factor 5)
- DENND2A (DENN domain containing 2A)
- RAPGEF1 (Rap guanine nucleotide exchange factor 1)
- GRB10 (growth factor receptor bound protein 10)
- CLIC5 (CLIC family member 5)
- GALNT18 (polypeptide N-acetylgalactosaminyltransferase 18)
- ANO2 (anoctamin 2)
- MGLL (monoglyceride lipase)
- CMTM8 (CKLF like MARVEL transmembrane domain containing 8)
- KALRN (kalirin RhoGEF kinase)
- SORBS1 (sorbin and SH3 domain containing 1)
- NCALD (neurocalcin delta)
- MCF2L (MCF.2 cell line derived transforming sequence like)
- CCDC85A (coiled-coil domain containing 85A)
- AFDN (afadin, adherens junction formation factor)
- EPB41L2 (erythrocyte membrane protein band 4.1 like 2)
- TCF4 (transcription factor 4)
- CA4 (carbonic anhydrase 4)
- PEAK1 (pseudopodium enriched atypical kinase 1)
- PRKCE (protein kinase C epsilon)
- PRAG1 (PEAK1 related, kinase-activating pseudokinase 1)
- KLHL5 (kelch like family member 5)
- FABP5P3 (fatty acid binding protein 5 pseudogene 3)
- NEURL1B (neuralized E3 ubiquitin protein ligase 1B)
- DTNA (dystrobrevin alpha)
- ESYT2 (extended synaptotagmin 2)
- KCNB1 (potassium voltage-gated channel subfamily B member 1)
- OSBPL1A (oxysterol binding protein like 1A)
- HIPK2 (homeodomain interacting protein kinase 2)
- PTPRM (protein tyrosine phosphatase receptor type M)
- AQP1 (aquaporin 1 (Colton blood group))
- PPFIBP1 (PPFIB scaffold protein 1)
- VWF (von Willebrand factor)
- SPRED2 (sprouty related EVH1 domain containing 2)
- FABP4 (fatty acid binding protein 4)
- NOTCH4 (notch receptor 4)
- TCIM (transcriptional and immune response regulator)
- SH2D3C (SH2 domain containing 3C)
- PAPSS2 (3'-phosphoadenosine 5'-phosphosulfate synthase 2)
- BTNL9 (butyrophilin like 9)
- CLDN5 (claudin 5)
- KANK3 (KN motif and ankyrin repeat domains 3)
- SLC9C1 (solute carrier family 9 member C1)
- ABLIM3 (actin binding LIM protein family member 3)
- CREB5 (cAMP responsive element binding protein 5)
- FOXN3 (forkhead box N3)
- COL4A2 (collagen type IV alpha 2 chain)
- WARS1 (tryptophanyl-tRNA synthetase 1)
- LNX1 (ligand of numb-protein X 1)
- RGCC (regulator of cell cycle)
- ARHGEF7 (Rho guanine nucleotide exchange factor 7)
- SEC14L1 (SEC14 like lipid binding 1)
- AFAP1L1 (actin filament associated protein 1 like 1)
- CDKN1C (cyclin dependent kinase inhibitor 1C)
- NAV1 (neuron navigator 1)
- WNK1 (WNK lysine deficient protein kinase 1)
- UACA (uveal autoantigen with coiled-coil domains and ankyrin repeats)
- TIMP3 (TIMP metallopeptidase inhibitor 3)
- ABLIM1 (actin binding LIM protein 1)
- ANXA3 (annexin A3)
- NRP1 (neuropilin 1)

Gene list: PMC9528698-NIHMS1835045-supplement-Supp Table 29.xlsx-Sheet1-EC2 0 Gene Symbol TCF15
Study: PMC9528698
